Organism: Mus musculus
Source: Gene Ontology annotations
Aspect: biological process
Evidence codes: IBA biological aspect of ancestor; IDA direct assay; IEA electronic annotation; IMP mutant phenotype; ISO sequence orthology

Genes annotated directly (12):
- Dkk1 (dickkopf WNT signaling pathway inhibitor 1): acts upstream of or within, IDA PMID:18462699
- Mixl1 (Mix paired-like homeobox): acts upstream of or within, IMP (results in formation of definitive endoderm) PMID:17151016
- Sox17 (SRY (sex determining region Y)-box 17): involved in, IBA; IEA; ISO
- Tnrc6c (trinucleotide repeat containing 6c): acts upstream of or within, IMP PMID:22187428
- Hnf1b (HNF1 homeobox B): acts upstream of or within, ISO PMID:18635606
- Sox7 (SRY (sex determining region Y)-box 7): involved in, IEA; ISO
- Lhx1 (LIM homeobox protein 1): acts upstream of or within, IMP (results in formation of definitive endoderm) PMID:15355796
- Ctnnb1 (catenin beta 1): acts upstream of or within, IMP (results in formation of definitive endoderm) PMID:12194849; IMP PMID:23824574
- Nog (noggin): acts upstream of or within, IDA PMID:18462699
- Smad2 (SMAD family member 2): acts upstream of or within, IMP PMID:21822279
- Eomes (eomesodermin): acts upstream of or within, IMP PMID:21245162; IMP PMID:21822279 | involved in, IMP PMID:18171685
- Gata4 (GATA binding protein 4): acts upstream of or within, IMP PMID:8582296

Genes annotated directly: involved in, IBA (4):
- Dusp4 (dual specificity phosphatase 4)
- Dusp2 (dual specificity phosphatase 2)
- Dusp5 (dual specificity phosphatase 5)
- Dusp1 (dual specificity phosphatase 1)

Further genes annotated to more specific terms (33):
Brd3, Cdc73, Col11a1, Col12a1, Col4a2, Col6a1, Col8a1, Ctr9, Ep300, Fn1, Gata6, Hmga2, Hsbp1, Inhba, Itga5, Itgav, Lama3, Lamb1, Lamb3, Leo1, Mmp14, Mmp15, Mmp2, Mmp8, Mmp9,
Nanog, Nodal, Paf1, Pou5f1, Rtf1, Setd2, Sox2, Vtn

GO term: endoderm formation
The formation of the endoderm during gastrulation.
Identifier: GO:0001706
Parent terms: is a formation of primary germ layer; part of endoderm development
Child terms with annotated genes: endodermal cell differentiation (38)
